Organism: Homo sapiens
Source: Harmonizome dataset GO Biological Process Annotations
Set type: biological process
Association: gene-biological process associations from curated gene annotations
Measurement: association by literature curation

Genes (8):
ALOX12, CCK, MLLT11, MYOC, OGA, P2RX7, RACK1, TSPO

Set: positive regulation of mitochondrial depolarization
Any process that activates, maintains or increases the frequency, rate or extent of the change in the membrane potential of the mitochondria from negative to positive. (Gene Ontology, GO_0051901)
Link: http://amigo.geneontology.org/amigo/term/GO:0051901
